# Sertoli cells

Organism: Homo sapiens
Source: PanglaoDB
Organ: Reproductive
Germ layer: Mesoderm

Canonical markers (61):
SERPING1 AARD MSI1 PRLR SOX9 WFDC2 MAFB CD55 CTSA PFKFB3 DHH CXCL12 RXRB NF2 FASLG OCLN GBA2 HES5 STAR HSD17B1 MEIG1 GATA4 CD46 KITLG AR
TF NXF3 NR1H2 GDNF SERPINB9 SLC16A3 WT1 STIM1 ANKRD7 HSD17B3 SHBG HSPBAP1 BCAR3 CST9 TMEM184A DES AMH PHF7 WNT6 ABCG8 SCX AMHR2 MRO GATA6 INHBB
NOTCH2 CLU PRND DIAPH2 GAMT PADI2 CLDN11 GATA1 EPS8 FSHR INHA

Other markers (2):
- SEMA5B (semaphorin 5B)
- FAS (Fas cell surface death receptor)
